Leber congenital amaurosis 17
Homo sapiens, Alliance of Genome Resources disease annotations

A Leber congenital amaurosis that has material basis in mutation in the GDF6 gene on chromosome 8q22.

Identifier: DOID:0110217
Synonyms: LCA17
Parent terms: is a autosomal recessive disease; is a Leber congenital amaurosis
Evidence codes: IAGP association of genotype and phenotype

Associated genes (1):
- GDF6 (growth differentiation factor 6): implicated, IAGP
